Organism: Homo sapiens
Source: Enrichr library DGIdb Drug Targets 2024
Set type: protein targets of a drug or compound
Resource: https://dgidb.org/

Genes (33):
GRIK4 DDIT4 CYP3A5 DRD1 CYP2D6 HLA-A SLC6A4 OPRM1 CES1 CRHR1 COMT NEFM SLC6A2 RGS4 BDNF EPHX1 AKT1 ABCB1 GRIK2 CYP1A2 HTR1B RPTOR PPARD ADGRL3 FKBP5
TP53 CYP2B6 FCHSD1 CYP2C9 CYP3A4 SCN5A CACNG2 HTR1A

Gene list: CLOMIPRAMINE
